# tRNA acetylation

Organism: Mus musculus
Source: Gene Ontology annotations
Aspect: biological process
Evidence codes: IBA biological aspect of ancestor; IEA electronic annotation

The modification of tRNA structure by addition of an acetyl group to tRNA. An acetyl group is CH3CO-, derived from acetic [ethanoic] acid.

Genes annotated directly (1):
- Nat10 (N-acetyltransferase 10): involved in, IBA; IEA

Identifier: GO:0051391
Parent terms: is a tRNA modification; is a RNA acetylation
